Phenotype: aortic arch 6
Species: Danio rerio
Database: ZFIN single-gene phenotypes, by affected structure or process
Description: Aortic arch that is part of pharyngeal arch 6. Aortic arch 6 artery is paired and has a common trunk with aortic arch 5 from the ventral aorta, and drains via a separate branch of the lateral dorsal aorta. Aortic arches 5 and 6 supply the trunk and tail with oxygenated blood.
Identifier: ZFA:0005016
Synonyms: AA6
Parent terms: is a anatomical entity; is a aortic arch; part of pharyngeal arch 6
Aspect: zebrafish anatomy

Genes whose perturbation gives this phenotype (4):
- unc45a (unc-45 myosin chaperone A): (unlumenized) unc45a<tr12/tr12>; la116Tg; sd2Tg ZDB-PUB-080512-6
- tcf21 (transcription factor 21): (blood vessel lumenization arrested) tcf21<sk1/sk1>; fb7Tg; s896Tg ZDB-PUB-151228-1; (decreased amount) tcf21<sk1/sk1>; fb7Tg; s896Tg ZDB-PUB-151228-1
- nkx2-5 (NK2 homeobox 5): (blood vessel lumenization decreased occurrence) nkx2.5<vu179/vu179>; fb7Tg; s896Tg ZDB-PUB-151228-1
- stat4 (signal transducer and activator of transcription 4): (has fewer parts of type aortic arch 6 blood vessel endothelial cell) stat4<zf2070/zf2070>; y7Tg ZDB-PUB-170304-2; (angioblast cell differentiation decreased occurrence) AB/TU + MO1-stat4 ZDB-PUB-170304-2; (vasculogenesis decreased occurrence) AB/TU + MO1-stat4 ZDB-PUB-170304-2; 10 more
